Phenotype: Hypoplasia of the frontal bone
Species: Homo sapiens
Database: Human Phenotype Ontology gene annotations
Description: Underdevelopment of the frontal bone.
Identifier: HP:0005466
Synonyms: Decreased size of bone of forehead; Hypoplastic frontal bones; Small bone of forehead; Underdevelopment of bone of forehead
Parent terms: is a Hypoplastic facial bones; is a Abnormal shape of the frontal region

Genes with this phenotype in their diseases (4):
- ALX1 (ALX homeobox 1): Frontonasal dysplasia-severe microphthalmia-severe facial clefting syndrome (ORPHA:306542, frequent)
- FGFR1 (fibroblast growth factor receptor 1): Hartsfield-Bixler-Demyer syndrome (OMIM:615465)
- MTHFR (methylenetetrahydrofolate reductase): Isolated exencephaly (ORPHA:563612, frequent)
- VANGL2 (VANGL planar cell polarity protein 2): Isolated exencephaly (ORPHA:563612, frequent)
